Organism: Homo sapiens
Source: BloodGen3 blood transcription modules
Method: co-expression across 16 blood transcriptome conditions

Genes (60):
- AATF (apoptosis antagonizing transcription factor)
- ADARB1 (adenosine deaminase RNA specific B1)
- ANKRD10 (ankyrin repeat domain 10)
- ARPP19 (cAMP regulated phosphoprotein 19)
- CALR (calreticulin)
- CCT3 (chaperonin containing TCP1 subunit 3)
- CD99 (CD99 molecule (Xg blood group))
- DCAKD (dephospho-CoA kinase domain containing)
- DCTN1 (dynactin subunit 1)
- DHX29 (DExH-box helicase 29)
- EIF3A (eukaryotic translation initiation factor 3 subunit A)
- ENTR1 (endosome associated trafficking regulator 1)
- FAM20B (FAM20B glycosaminoglycan xylosylkinase)
- FUCA1 (alpha-L-fucosidase 1)
- GSE1 (Gse1 coiled-coil protein)
- GUSBP2 (GUSB pseudogene 2)
- HCFC1R1 (host cell factor C1 regulator 1)
- HERC1 (HECT and RLD domain containing E3 ubiquitin protein ligase family member 1)
- HSPA9 (heat shock protein family A (Hsp70) member 9)
- ITPKB (inositol-trisphosphate 3-kinase B)
- KCTD20 (potassium channel tetramerization domain containing 20)
- LOC653566
- LOC729317
- M6PR (mannose-6-phosphate receptor, cation dependent)
- HS.568928
- HS.570988
- MBTPS1 (membrane bound transcription factor peptidase, site 1)
- MLEC (malectin)
- MMS19 (MMS19 cytosolic iron-sulfur assembly component)
- MRPL17 (mitochondrial ribosomal protein L17)
- MRPL23 (mitochondrial ribosomal protein L23)
- NCOR2 (nuclear receptor corepressor 2)
- NDRG3 (NDRG family member 3)
- NME1 (NME/NM23 nucleoside diphosphate kinase 1)
- NUP85 (nucleoporin 85)
- PABPN1 (poly(A) binding protein nuclear 1)
- PCSK7 (proprotein convertase subtilisin/kexin type 7)
- PPP6R3 (protein phosphatase 6 regulatory subunit 3)
- PRDX4 (peroxiredoxin 4)
- PRPF31 (pre-mRNA processing factor 31)
- PTDSS1 (phosphatidylserine synthase 1)
- RAP2A (RAP2A, member of RAS oncogene family)
- RNF20 (ring finger protein 20)
- RPRD1A (regulation of nuclear pre-mRNA domain containing 1A)
- RSU1 (Ras suppressor protein 1)
- SAT2 (spermidine/spermine N1-acetyltransferase family member 2)
- SDF4 (stromal cell derived factor 4)
- SEC31A (SEC31 homolog A, COPII component)
- SECISBP2 (SECIS binding protein 2)
- SLC39A3 (solute carrier family 39 member 3)
- SND1 (staphylococcal nuclease and tudor domain containing 1)
- TARS1 (threonyl-tRNA synthetase 1)
- TFG (trafficking from ER to golgi regulator)
- TMED2 (transmembrane p24 trafficking protein 2)
- TMED4 (transmembrane p24 trafficking protein 4)
- TMED7 (transmembrane p24 trafficking protein 7)
- TMEM101 (transmembrane protein 101)
- TRIM44 (TRIM family member 44)
- UCKL1 (uridine-cytidine kinase 1 like 1)
- VRK3 (VRK serine/threonine kinase 3)

Module: M15.2
Module aggregate: A6
